Organism: Caenorhabditis elegans
Source: WormBase phenotype annotations

Genes whose perturbation gives this phenotype (1):
- pig-1 (Maternal embryonic leucine zipper kinase): (RNAi) WBPaper00041303

Phenotype: apoptotic cell shedding variant
Animals exhibit variations in the process by which cells having undergone programmed cell death are shed or extruded into the extracellular environment.
Identifier: WBPhenotype:0002180
Parent terms: is a apoptosis variant
